organophosphate:phosphate antiporter activity
Escherichia coli K-12, Gene Ontology annotations

Enables the transfer of a solute or solutes from one side of a membrane to the other according to the reaction: organophosphate(out) + phosphate(in) = organophosphate(in) +  phosphate(out).

Identifier: GO:0015315
Synonyms: organophosphate:inorganic phosphate antiporter activity
Parent terms: is a phosphate transmembrane transporter activity; is a solute:inorganic anion antiporter activity
Child terms with annotated genes: hexose-phosphate:phosphate antiporter activity (3); glycerol-phosphate:phosphate antiporter activity (1)
Aspect: molecular function
Evidence codes: IMP mutant phenotype

Genes annotated directly (1):
- glpT (sn-glycerol 3-phosphate:phosphate antiporter): enables, IMP PMID:9647836

Further genes annotated to more specific terms (2):
- uhpC (inner membrane protein sensing glucose-6-phosphate)
- uhpT (hexose-6-phosphate:phosphate antiporter)
